Organism: Homo sapiens
Source: DISEASES (Jensen lab), knowledge channel; confidence from 1 to 5

Genes annotated directly (2):
- NPPA (natriuretic peptide A): confidence 4, AmyCo; UniProtKB-KW | confidence 5, MedlinePlus
- TTR (transthyretin): confidence 4, AmyCo | confidence 5, MedlinePlus

Genes annotated directly: confidence 4, UniProtKB-KW (59):
SHMT2 MT-CYB CAP2 RRAGD BRAF GATAD1 MAP2K2 MAP2K1 SDHA CITED2 PSEN1 AARS2 FHOD3 EYA4 SLC25A4 PSEN2 MTO1 TLL1 SLC6A6 GATA6 EMD KIF20A FKRP FNIP1 SGCD
CDH2 VEZF1 TBX5 MYPN GRM7 MYO6 KLHL24 KRAS TSFM ZFHX3 NDUFB11 ALPK3 MT-ATP6 LAMA4 AGK MT-ATP8 FKTN MYLK2 RNF220 DNAJC19 GTPBP3 CRYAB GATA4 PPCS CORIN
ZFPM2 RRAGC GET3 PPP1R13L TMPO OPA1 ACADVL SCO2 RAF1

Genes annotated directly: confidence 5, MedlinePlus | confidence 4, UniProtKB-KW (78):
- BAG5 (BAG cochaperone 5)
- NKX2-5 (NK2 homeobox 5)
- MIB1 (MIB E3 ubiquitin protein ligase 1)
- SCN1B (sodium voltage-gated channel beta subunit 1)
- ACTN2 (actinin alpha 2)
- CALM3 (calmodulin 3)
- PRDM16 (PR/SET domain 16)
- TNNI3 (troponin I3, cardiac type)
- TTN (titin)
- HCN4 (hyperpolarization activated cyclic nucleotide gated potassium channel 4)
- TMEM43 (transmembrane protein 43)
- DSG2 (desmoglein 2)
- KCNJ2 (potassium inwardly rectifying channel subfamily J member 2)
- TNNT2 (troponin T2, cardiac type)
- KCNQ1 (potassium voltage-gated channel subfamily Q member 1)
- JUP (junction plakoglobin)
- FLII (FLII actin remodeling protein)
- PKP2 (plakophilin 2)
- CACNB2 (calcium voltage-gated channel auxiliary subunit beta 2)
- TPM1 (tropomyosin 1)
- JPH2 (junctophilin 2)
- SCN4B (sodium voltage-gated channel beta subunit 4)
- NEXN (nexilin F-actin binding protein)
- MYL3 (myosin light chain 3)
- TGFB3 (transforming growth factor beta 3)
- GJA5 (gap junction protein alpha 5)
- NUP155 (nucleoporin 155)
- DSC2 (desmocollin 2)
- SCN5A (sodium voltage-gated channel alpha subunit 5)
- PRKAG2 (protein kinase AMP-activated non-catalytic subunit gamma 2)
- SNTA1 (syntrophin alpha 1)
- CAV3 (caveolin 3)
- CTNNA3 (catenin alpha 3)
- RBM20 (RNA binding motif protein 20)
- MYH6 (myosin heavy chain 6)
- RPL3L (ribosomal protein L3 like)
- ANK2 (ankyrin 2)
- MYZAP (myocardial zonula adherens protein)
- LMNA (lamin A/C)
- CSRP3 (cysteine and glycine rich protein 3)
- MYL2 (myosin light chain 2)
- KCNE2 (potassium voltage-gated channel subfamily E regulatory subunit 2)
- KCND3 (potassium voltage-gated channel subfamily D member 3)
- VCL (vinculin)
- FLNC (filamin C)
- TCAP (titin-cap)
- PLN (phospholamban)
- CALR3 (calreticulin 3)
- TNNI3K (TNNI3 interacting kinase)
- ACTC1 (actin alpha cardiac muscle 1)
- MYBPC3 (myosin binding protein C3)
- KCNH2 (potassium voltage-gated channel subfamily H member 2)
- ABCC9 (ATP binding cassette subfamily C member 9)
- BAG3 (BAG cochaperone 3)
- AKAP9 (A-kinase anchoring protein 9)
- MYL4 (myosin light chain 4)
- KCNA5 (potassium voltage-gated channel subfamily A member 5)
- KCNE3 (potassium voltage-gated channel subfamily E regulatory subunit 3)
- GPD1L (glycerol-3-phosphate dehydrogenase 1 like)
- DSP (desmoplakin)
- SCN2B (sodium voltage-gated channel beta subunit 2)
- DES (desmin)
- KCNJ5 (potassium inwardly rectifying channel subfamily J member 5)
- KCNE1 (potassium voltage-gated channel subfamily E regulatory subunit 1)
- DTNA (dystrobrevin alpha)
- SCN3B (sodium voltage-gated channel beta subunit 3)
- MYH7 (myosin heavy chain 7)
- TBX20 (T-box transcription factor 20)
- CACNA1C (calcium voltage-gated channel subunit alpha1 C)
- DMD (dystrophin)
- TNNC1 (troponin C1, slow skeletal and cardiac type)
- TAFAZZIN (tafazzin, phospholipid-lysophospholipid transacylase)
- LDB3 (LIM domain binding 3)
- LMOD2 (leiomodin 2)
- CALM2 (calmodulin 2)
- CALM1 (calmodulin 1)
- MYOZ2 (myozenin 2)
- RYR2 (ryanodine receptor 2)

Genes annotated directly: confidence 5, MedlinePlus (24):
- ACVRL1 (activin A receptor like type 1)
- BMPR1B (bone morphogenetic protein receptor type 1B)
- BMPR2 (bone morphogenetic protein receptor type 2)
- CACNA2D1 (calcium voltage-gated channel auxiliary subunit alpha2delta 1)
- CASQ2 (calsequestrin 2)
- CAV1 (caveolin 1)
- CBLN2 (cerebellin 2 precursor)
- EIF2AK4 (eukaryotic translation initiation factor 2 alpha kinase 4)
- ELN (elastin)
- ENG (endoglin)
- FLNA (filamin A)
- KCNE5 (potassium voltage-gated channel subfamily E regulatory subunit 5)
- KCNJ8 (potassium inwardly rectifying channel subfamily J member 8)
- KCNK3 (potassium two pore domain channel subfamily K member 3)
- MYLK3 (myosin light chain kinase 3)
- NRAP (nebulin related anchoring protein)
- PLEKHM2 (pleckstrin homology and RUN domain containing M2)
- PPA2 (inorganic pyrophosphatase 2)
- RANGRF (RAN guanine nucleotide release factor)
- SLMAP (sarcolemma associated protein)
- SMAD9 (SMAD family member 9)
- TECRL (trans-2,3-enoyl-CoA reductase like)
- TFAP2B (transcription factor AP-2 beta)
- TRPM4 (transient receptor potential cation channel subfamily M member 4)

Term: ICD10:I51
